Organism: Drosophila melanogaster
Source: Gene Ontology annotations
Aspect: biological process
Evidence codes: IBA biological aspect of ancestor; IMP mutant phenotype

Genes annotated directly (8):
- cana (CENP-ana): involved in, IMP PMID:10893249
- Cdc27 (Cell division cycle 27): involved in, IBA
- cv-c (crossveinless c): involved in, IMP PMID:18283112
- mr (morula): involved in, IBA
- shtd (shattered): involved in, IBA
- Slik (Sterile20-like kinase): involved in, IMP PMID:18283112
- sub (subito): involved in, IMP PMID:17077127
- tws (twins): involved in, IMP PMID:8382567

GO term: metaphase/anaphase transition of mitotic cell cycle
The cell cycle process in which a cell progresses from metaphase to anaphase during mitosis, triggered by the activation of the anaphase promoting complex by Cdc20/Sleepy homolog which results in the degradation of Securin.
Identifier: GO:0007091
Synonyms: metaphase/anaphase transition by anaphase-promoting complex-dependent proteasomal ubiquitin-dependent protein catabolic process; mitotic metaphase/anaphase transition
Parent terms: is a mitotic cell cycle phase transition; is a metaphase/anaphase transition of cell cycle
